Organism: Homo sapiens
Source: Human Phenotype Ontology gene annotations

Genes with this phenotype in their diseases (1):
- ISCU (iron-sulfur cluster assembly enzyme): hereditary myopathy with lactic acidosis due to ISCU deficiency (OMIM:255125)

Phenotype: Abnormal iron deposition in mitochondria
Identifier: HP:0008306
Parent terms: is a Abnormality of mitochondrial metabolism
